Organism: Homo sapiens
Source: GenCC gene-disease validity submissions

Genes (6):
- APC (APC regulator of Wnt signaling pathway): moderate (autosomal dominant, Genomics England PanelApp) PMID:27498913
- ATM (ATM serine/threonine kinase): moderate (autosomal dominant, Genomics England PanelApp) PMID:27498913 PMID:30567006
- TP53 (tumor protein p53): strong (autosomal dominant, Genomics England PanelApp) PMID:27050224 PMID:28338660
- ATR (ATR checkpoint kinase): moderate (autosomal dominant, Genomics England PanelApp) PMID:27498913
- ERCC2 (ERCC excision repair 2, TFIIH core complex helicase subunit): moderate (autosomal recessive, Genomics England PanelApp) PMID:27498913
- BRCA2 (BRCA2 DNA repair associated): moderate (autosomal dominant, Genomics England PanelApp) PMID:17224268 PMID:27498913

Disease: sarcoma
Identifier: MONDO:0005089
